# Initiation of transcription and translation elongation at the HIV 1 LTR

Organism: Homo sapiens
Source: Harmonizome dataset WikiPathways Pathways 2024
Set type: pathway
Association: protein-pathway associations from curated pathways
Measurement: association by literature curation

Genes (32):
- NELFE (negative elongation factor complex member E)
- HDAC9 (histone deacetylase 9)
- NFATC4 (nuclear factor of activated T cells 4)
- CCNT1 (cyclin T1)
- SUPT5H (SPT5 homolog, DSIF elongation factor subunit)
- EP300 (EP300 lysine acetyltransferase)
- NELFB (negative elongation factor complex member B)
- SUPT4H1 (SPT4 homolog, DSIF elongation factor subunit)
- NELFCD (negative elongation factor complex member C/D)
- NFATC2 (nuclear factor of activated T cells 2)
- HDAC7 (histone deacetylase 7)
- PPP3R1 (protein phosphatase 3 regulatory subunit B, alpha)
- CREBBP (CREB binding lysine acetyltransferase)
- HDAC1 (histone deacetylase 1)
- HDAC5 (histone deacetylase 5)
- PPP3CA (protein phosphatase 3 catalytic subunit alpha)
- HDAC2 (histone deacetylase 2)
- NFATC3 (nuclear factor of activated T cells 3)
- NFKBIA (NFKB inhibitor alpha)
- NFKB1 (nuclear factor kappa B subunit 1)
- NELFA (negative elongation factor complex member A)
- PPP3CB (protein phosphatase 3 catalytic subunit beta)
- HDAC8 (histone deacetylase 8)
- CDK9 (cyclin dependent kinase 9)
- HDAC4 (histone deacetylase 4)
- HDAC3 (histone deacetylase 3)
- HEXIM1 (HEXIM P-TEFb complex subunit 1)
- PPP3CC (protein phosphatase 3 catalytic subunit gamma)
- SP1 (Sp1 transcription factor)
- PPP3R2 (protein phosphatase 3 regulatory subunit B, beta)
- NFATC1 (nuclear factor of activated T cells 1)
- RELA (RELA proto-oncogene, NF-kB subunit)

Link: https://www.wikipathways.org/pathways/WP3414.html
